GO term: structural constituent of skin epidermis
Species: Homo sapiens
Database: Gene Ontology annotations
Description: The action of a molecule that contributes to the structural integrity of an epidermal cutaneous structure.
Identifier: GO:0030280
Parent terms: is a structural molecule activity
Aspect: molecular function
Evidence codes: IBA biological aspect of ancestor; IC inferred by curator; IDA direct assay; IEA electronic annotation; IMP mutant phenotype; NAS non-traceable author statement

Genes annotated directly (16):
- FLG (filaggrin): enables, IDA PMID:7543090
- KRT1 (keratin 1): enables, IDA PMID:7543090; IBA
- KRT10 (keratin 10): enables, NAS PMID:2459124; IDA PMID:7543090; IBA
- KRT2 (keratin 2): enables, IDA PMID:7543090; IBA; IEA
- KRT36 (keratin 36): enables, NAS PMID:9756910; IBA; IEA
- KRT82 (keratin 82): enables, NAS PMID:10692104; IBA
- KRT84 (keratin 84): enables, IBA; IEA
- KRTAP1-3 (keratin associated protein 1-3): enables, NAS PMID:1279380
- KRTAP5-8 (keratin associated protein 5-8): enables, NAS PMID:10023043
- LORICRIN (loricrin cornified envelope precursor protein): enables, IDA PMID:7543090; IEA; IBA
- PI3 (peptidase inhibitor 3): enables, IDA PMID:7543090
- PKP1 (plakophilin 1): enables, NAS PMID:7527055
- PNPLA1 (patatin like domain 1, omega-hydroxyceramide transacylase): enables, IC PMID:28248318; IEA
- SPRR1A (small proline rich protein 1A): enables, IDA PMID:7543090
- SPRR2E (small proline rich protein 2E): enables, IDA PMID:7543090; IDA PMID:9722562
- TUFT1 (tuftelin 1): enables, IMP PMID:36689522

Genes annotated directly: enables, IBA (47):
KRT40, KRT13, KRT71, KRT23, KRT14, KRT78, LOC100653049, KRT77, KRT28, KRT17, KRT4, KRT6A, KRT72, KRT3, KRT27, KRT86, KRT6B, KRT9, KRT33A, KRT74, KRT24, KRT83, KRT26, KRT19, KRT35,
KRT12, KRT6C, KRT7, KRT80, KRT32, KRT20, KRT76, KRT25, KRT15, KRT33B, KRT79, KRT31, KRT34, KRT73, KRT16, KRT75, KRT38, KRT81, KRT39, KRT5, KRT85, KRT37
